# tsh (teashirt)

Organism: Drosophila melanogaster
Source: TFLink, small- and large-scale evidence

Targets (1):
- mod (modulo)
